Gene set: HDAC2_ENCODE
Species: Homo sapiens
Database: Enrichr library ENCODE and ChEA Consensus TFs from ChIP-X
Set type: target genes near binding peaks of a transcription factor in ChIP experiments

Genes (175):
ABCB10, ABCB6, ACTN1, AHCY, AKAP1, ANKRD37, ANO6, ANXA5, APOLD1, ARHGDIA, ARPC5, ASF1A, BARHL1, BEND3, BPTF, CALR, CD58, CELSR3, CENPU, CERCAM, CFAP210, CPLX2, CPPED1, CTCF, CYB5R4,
DBF4, DCUN1D2, DDIT3, DDIT4, DEGS1, DEK, DGKE, DHRS3, DNAJC5, DRG2, DTWD1, EARS2, EBAG9, EDEM1, EEF2K, EIF5B, ERBB3, ESYT2, FAM117B, FAM227B, FAM24A, FAM3C, FKBP7, FRMD8, GINM1,
GLI4, GOLGA7, GSTCD, HACD1, HELZ, HEXIM1, HINT1, HNRNPD, HNRNPUL1, HPCA, HPD, HTR5A, ID1, IFT56, INSM2, INTS12, IQGAP2, JADE2, KCNB1, KCTD18, KDM1A, KHK, KIAA1586, KXD1, LMBR1,
LMNB1, LNPEP, LOC100132356, LRRC59, LSM14B, MAPK8IP2, MARCHF4, MEX3B, MIR1915, MIR1915HG, MIR3193, MIR4729, MIR7-3, MIR7-3HG, MTDH, NAGPA, NAPA, NDUFAF4, NDUFC2, NDUFC2-KCTD14, NDUFS7, NEIL3, NFE2L2, NPAS4, NQO1,
NTAQ1, P4HA1, PDXDC1, PGAM5, PHOSPHO2, PHOSPHO2-KLHL23, PKM, PLEKHA3, PLEKHA8P1, PPM1B, PPP1CB, PPP6R1, PSEN2, PSMD3, PSMD9, RAB14, RABGAP1L, RAP2B, REV3L, RGL1, RNU11, RPS19, RTN4, SEC24B, SEC24B-AS1,
SKIL, SLC25A40, SLC25A51, SLC9D1, SMARCD2, SPAST, SPHK1, SQLE, SRRM3, STMN3, SVOP, SYNJ2, SYPL1, SYT17, TBL1X, TDRD7, TEAD1, TIPARP, TIPARP-AS1, TMEM181, TNIK, TRAF3IP2-AS1, TRAPPC9, TRIB1, TTLL4,
TUBA1B, TXLNA, TXNDC9, UBFD1, USP12, USPL1, UTP25, VPS9D1, WDR74, WRNIP1, WTAP, XKR7, YPEL2, YTHDF2, ZBTB7B, ZC3H4, ZHX1, ZHX1-C8orf76, ZNF276, ZNF3, ZNF555, ZNF696, ZNF77, ZNF778, ZNF783
